NECK cell, Stomach, Gastric cancer
Homo sapiens, CellMarker 2.0

Papers: Nuclear MYH9-induced CTNNB1 transcription, targeted by staurosporin, promotes gastric cancer cell anoikis resistance and metastasis. Theranostics 2020 (PMID 32685004)
Tissue: Stomach
Condition: Gastric cancer

Marker genes (1):
- TFF2 (trefoil factor 2): experiment (PMID 32685004)
